# regulation of MyD88-dependent toll-like receptor signaling pathway

Organism: Mus musculus
Source: Gene Ontology annotations
Aspect: biological process
Evidence codes: IMP mutant phenotype

Any process that modulates the frequency, rate, or extent of MyD88-dependent toll-like receptor signaling pathway.

Genes annotated directly (2):
- Irf7 (interferon regulatory factor 7): involved in, IMP PMID:15800576
- Irf1 (interferon regulatory factor 1): involved in, IMP PMID:17018642

Further genes annotated to more specific terms (7):
Tgfb1 Smurf2 Cd300a Smurf1 Cd300lf Ccdc134 Smad6

Identifier: GO:0034124
Synonyms: regulation ofMyD88-dependent TLR signaling pathway; regulation ofMyD88-dependent toll-like receptor signalling pathway
Parent terms: is a regulation of toll-like receptor signaling pathway
Regulates: regulates MyD88-dependent toll-like receptor signaling pathway
Child terms with annotated genes: negative regulation of MyD88-dependent toll-like receptor signaling pathway (6); positive regulation of MyD88-dependent toll-like receptor signaling pathway (1)
